septin collar
Homo sapiens, Harmonizome dataset COMPARTMENTS Text-mining Protein Localization Evidence Scores

A tubular, hourglass-shaped structure composed of highly ordered arrays of septin filaments; in budding yeast cells, the septin collar forms from the initial septin ring by expanding into the daughter cell. (Gene Ontology, GO_0032173)

Set type: cellular component
Association: protein-cellular component associations from automated text-mining of biomedical literature
Measurement: association by text-mining

Genes (8):
NIM1K, SEPTIN5, SEPTIN7, SFTPA1, FBXW7, ANLN, CDK4, CDC42
